adult T-cell leukemia/lymphoma
Rattus norvegicus, Alliance of Genome Resources disease annotations

A T-cell acute leukemia that results in abnormal increase of lymphocytes, derives from T-cells, has material basis in human T-cell leukemia virus type 1 (Deltaretrovirus priTlym1), which is transmitted by sexual contact, transmitted by contaminated needles used by intravenous-drug users, and transmitted by breast feeding. The infection results in formation of skin lesions.

Identifier: DOID:0050523
Synonyms: acute T-cell leukemia lymphoma, HTLV I associated; adult T-cell leukemia; Adult T-cell leukemia/lymphoma (HTLV-1 positive); adult T-cell leukemia-lymphomas; adult T-cell leukemias; ATLL
Parent terms: is a T-cell acute lymphoblastic leukemia; is a viral infectious disease
Evidence codes: IEA electronic annotation; IMP mutant phenotype

Associated genes (16):
- Cd163 (CD163 molecule): marker via orthology, IEA based on CD163 (Hsa)
- Cd274 (CD274 molecule): marker via orthology, IEA based on CD274 (Hsa)
- Cd68 (Cd68 molecule): marker via orthology, IEA based on CD68 (Hsa)
- Cd80 (Cd80 molecule): implicated, IMP PMID:10590132
- Cd86 (CD86 molecule): implicated, IMP PMID:10590132
- Fas (Fas cell surface death receptor): implicated via orthology, IEA based on FAS (Hsa) | marker via orthology, IEA based on FAS (Hsa)
- Foxp3 (forkhead box P3): marker via orthology, IEA based on FOXP3 (Hsa)
- Il10 (interleukin 10): marker via orthology, IEA based on IL10 (Hsa)
- Il5 (interleukin 5): marker via orthology, IEA based on IL5 (Hsa)
- Il6 (interleukin 6): marker via orthology, IEA based on IL6 (Hsa)
- Jak3 (Janus kinase 3): implicated via orthology, IEA based on JAK3 (Hsa)
- Myb (MYB proto-oncogene, transcription factor): marker via orthology, IEA based on MYB (Hsa)
- Notch1 (notch receptor 1): implicated via orthology, IEA based on NOTCH1 (Hsa)
- Tal2 (TAL bHLH transcription factor 2): implicated via orthology, IEA based on TAL2 (Hsa)
- Tlx1 (T-cell leukemia, homeobox 1): implicated via orthology, IEA based on TLX1 (Hsa)
- Tp53 (tumor protein p53): implicated via orthology, IEA based on tp53 (Dre)
